Organism: Rattus norvegicus
Source: miEAA, miRBase Seed family mature

microRNAs (2):
- rno-miR-339-5p
- rno-miR-3586-5p

microRNA set: CCCUGUC
